GO term: protein homotetramerization
Species: Drosophila melanogaster
Database: Gene Ontology annotations
Description: The formation of a protein homotetramer, a macromolecular structure consisting of four noncovalently associated identical subunits.
Identifier: GO:0051289
Synonyms: protein homotetramer assembly; protein homotetramer biosynthesis; protein homotetramer biosynthetic process; protein homotetramer formation
Parent terms: is a protein homooligomerization; is a protein tetramerization
Aspect: biological process
Evidence codes: IBA biological aspect of ancestor; IDA direct assay; IEA electronic annotation

Genes annotated directly (3):
- Gnmt (Glycine N-methyltransferase): involved in, IBA
- Crtc (CREB-regulated transcription coactivator): involved in, IEA
- v (vermilion): involved in, IDA PMID:23333332
